Gene list: hsa-miR-563
Species: Homo sapiens
Database: Harmonizome dataset TargetScan Predicted Nonconserved microRNA Targets
Description: microRNA 563. microRNAs (miRNAs) are short (20-24 nt) non-coding RNAs that are involved in post-transcriptional regulation of gene expression in multicellular organisms by affecting both the stability and translation of mRNAs. miRNAs are transcribed by RNA polymerase II as part of capped and polyadenylated primary transcripts (pri-miRNAs) that can be either protein-coding or non-coding. The primary transcript is cleaved by the Drosha ribonuclease III enzyme to produce an approximately 70-nt stem-loop precursor miRNA (pre-miRNA), which is further cleaved by the cytoplasmic Dicer ribonuclease to generate the mature miRNA and antisense miRNA star (miRNA*) products. The mature miRNA is incorporated into a RNA-induced silencing complex (RISC), which recognizes target mRNAs through imperfect base pairing with the miRNA and most commonly results in translational inhibition or destabilization of the target mRNA. The RefSeq represents the predicted microRNA stem-loop. [provided by RefSeq, Sep 2009] (NCBI Entrez Gene Database, 693148)
Link: http://www.targetscan.org/cgi-bin/targetscan/vert_70/targetscan.cgi?mirg=hsa-miR-563
Set type: microRNA
Association: target gene-microRNA associations predicted using nonconserved miRNA seed sequences
Measurement: association by computational motif search

Genes (190):
RARS1, CRPPA, MFF, SOD2, LINC02901, P2RY10, ARSB, BACH1, IGLL1, PPM1B, SNX24, IFT43, MAEA, VDR, UBE3A, MREG, GDA, MICAL2, PNMA8A, CLEC12B, CAGE1, TTC19, RTN1, ZBBX, CPN2,
CEP57, ASCL1, PNPLA8, TRIM10, NOP14, CLIC6, UQCC3, CTPS2, UHRF1, SEL1L, KLB, NRIP1, DYNAP, CSNK1G3, NLRP11, SORCS3, RBM20, ASPH, CORO1C, DNAJC25, LGR4, SNHG28, UBQLN3, PRC1, KRT76,
CLEC4M, SLC11A2, IGSF5, PRRC2B, ARID2, FBXO46, HMHB1, CILK1, PET117, SETD4, MMP1, PLEKHF2, ONECUT2, KNSTRN, LINGO4, TRERF1, TLL2, ATP8B3, TNFSF9, RNF128, NCEH1, JMJD6, ACHE, COL1A2, CNN2,
C16orf82, RHOU, TRIB3, SPRY3, ANKRD13A, ITGAV, ULBP1, ABTB3, KBTBD12, PLPPR5, TMCO4, ESM1, CCDC73, PRRG1, WDR37, IFT81, ZNF140, PPP1R10, PDGFA, HAVCR1, ARSD, TLX1, HTATIP2, CLDND1, SUZ12,
C7, CD209, ZNF572, MRPS30, ZNF432, CNTN4, PTPRQ, EAPP, GPR65, RNASE13, KRTAP4-2, GALNT12, SLMAP, TMEM60, TCERG1, USP47, PPFIA2, ZNF783, TBC1D26, MAL2, SYTL4, ALDH1L2, ZNHIT6, DPYS, DBX2,
OR9Q1, VWC2, CAMK2D, PIGN, PAQR5, MINDY3, GAREM2, PRR5, DPH6, CXCL1, PDXP, ECHDC1, HNRNPH1, CAPN14, GJC1, PRKACB, RBM18, ECM2, STAM2, ZNF334, PTP4A1, PLPP6, CD248, KIF13A, INPP4B,
CRHR2, TRIAP1, SOX7, SEC22B, TCEAL6, SHPK, MAP4K4, LTB4R, NCBP1, ATG12, RNF222, MTR, ACKR1, RAB8A, ZNF202, GATA5, DZIP1, C8orf58, GPR179, IRS2, FANCA, UBASH3B, VPS13B, CHRNA2, ATXN7L1,
FBXO47, SRRM4, NSUN6, ERC1, SUV39H2, TMEM121B, NIPAL4, TBC1D32, CEACAM8, LPL, PPP1R3D, VMA12, KCNAB1, TRUB1, RNASEH2C
